Organism: Homo sapiens
Source: KEA3, Cheng.PPI library
Content: binding partners compiled by Cheng and colleagues

Interacting proteins (25):
BTK CASP3 CAV1 CRK EGFR ERBB2 GAB1 ITK KDR NOPCHAP1 PAK1 PIM1 PTK2 PTPN21 RAP1A RUFY1 RUFY2 SALL1 SRC STAT1 STAT3 STAT5A TEC TNFRSF1B TP53

Kinase: BMX (BMX non-receptor tyrosine kinase)
